# alprenolol

Organism: Homo sapiens
Source: DrugCentral

Targets (5):
- HTR1A (5-hydroxytryptamine receptor 1A): pKi 7.67; gpcr
- ADRB2 (adrenoceptor beta 2): antagonist; mechanism of action; pKd 9.658; gpcr
- ADRB1 (adrenoceptor beta 1): antagonist; mechanism of action; pKd 9.678; gpcr
- HTR2A (5-hydroxytryptamine receptor 2A): pKi 5.292; gpcr
- ADRB3 (adrenoceptor beta 3): pKd 6.86; gpcr
